Organism: Homo sapiens
Source: Enrichr library ARCHS4 Cell-lines
Set type: genes most highly and specifically expressed in a cell line or tissue across uniformly processed public RNA-seq samples
Resource: http://amp.pharm.mssm.edu/archs4

Genes (2395):
GNA15, KIT, CNBD1, MX2, TBC1D10C, RNF130, ATP6V1C2, NPL, RFX8, OPRL1, TUBB8P8, PPIC, GLIPR2, ANO6, LRIT3, SH2B3, TLR8, FOS, CMTM3, TMC8, PLD4, CAPN3, ITPR1, FOXD4L1, SLPI,
GAPDHP75, CD109, RET, CNTN5, CD163L1, ADORA3, RPL14P5, ABHD17AP6, CRISPLD1, TCIRG1, OSBPL8, GABRA1, ALG1L13P, HSD17B7P1, SMIM3, ARHGAP27, DIRAS2, S100A8, RTP4, RAB31, HYAL3, DPYSL2, TMT1B, GLRB, IL10RB,
BMAL1, TYROBP, PRR18, RBM43P1, UAP1L1, POU4F2, BEND5, CERKL, SLFN11, MTND2P31, LAMP5, H2BP2, ADGRL2, DCANP1, SMARCA2, INAVA, FCER2, CXXC5, GGT1, OR10AE1P, SNTB1, WDR49, ZNF267, ULBP2, RGCC,
IFI44L, MAN2B1, NEURL1, KCNA10, CCL25, ZNF684, AKR1B10P2, OR14K1, GOLGA8S, ITM2B, MTX1LP, SFMBT2, HESX1, CPNE2, KCNAB2, SIGLEC16, NAV3, ID2, GIMAP6, BHLHE22, TK2, ACTR3, LRRC53, TRIM60P18, EBI3,
PTGS1, RASA4CP, CYCSP20, SVBP, FLI1, LTB, SLC1A7, PSPC1P1, MTMR8, CH25H, TMOD4, DUSP2, PDE3B, TRAC, LSP1, SEPTIN3, GPR160, PAPLN, TNFSF11, SDHAF4, HGSNAT, TRERF1, CNIH3, CCDC185, ZNF285BP,
WDR91, PHF24, TIPE3, PLAUR, VAMP8, NEK6, IFNGR1, TECRP1, PLGLB2, ZNF575, SASH1, CBFA2T3, SERTAD2, DCAF12, PREX1, IL2RG, LCP2, SLC2A5, NFATC2, STXBP5L, FAM135B, SPACA5, HYDIN, TRPM2, CATSPER1,
FAM32BP, CCL5, KDM4A, SIRPD, KIAA0930, SP140, C1QTNF4, CD74, THAP12P3, SLC43A3, TNF, MLC1, GPX1P2, FAM47DP, RBPJ, PLEKHB2, UNC93B1, LIPJ, PIP4P2, CAMK2D, GRK1, SMARCE1P6, AP1S2, RPL29P23, SFRP1,
PTPN6, CYTIP, NKAIN1P1, REP15, RUNX1, SNX3, IL36B, DAPP1, PTGES3L, ZFY, CYP1B1, SLC35D3, TDRD7, LIPA, DRAM2, ACSL5, DTNA, GPR183, AOC1, CXCL10, BLACE, CACNA1E, ADGRL3, CTSS, MARCO,
DDX60L, TAPBP, RNF126P1, SMAP2, MFSD1, TMEM229B, PTCHD3P3, KLK1, LRFN3, RTL5, ELOBP2, HNRNPCP7, GPR68, KDM5D, P2RY12, GPR65, DOT1L, IFI44, LASP1NB, DMP1, SNAI3, INTS6L, UCN2, CACNG5, HHIPL1,
MFSD2A, DUSP23, SEC63, ALDH16A1, CADM2, HCG4P8, PLEKHA2, RASAL2, KCNS1, OLFM3, PDYN, ZNF354C, DDX10P1, ANKRD63, UCN, CTSK, PTPN12, PTGDS, KIAA0408, POPDC1, G0S2, RPS26P21, OR4C4P, LGALS9, NLRC4,
UTY, ADRB2, GPX7, RILPL2, ARSB, PDGFD, ARPC2, ACVR1C, HNMT, ELL2P1, SHE, TNFSF13B, PSMC1P8, TRGV5, CCR1, ANKRD26P3, ANKRD36BP1, HLA-DRA, PROKR2, FCER1G, GABRG2, ADAMTS15, ETV3L, CPM, CAB39,
FAM8A6P, NKX6-3, FAM107B, TCF15, HEYL, PTDSS1, TBX15, TGFB1, CITED2, HMGN2P40, TFEC, DDX3Y, GCNT1P4, APBB1IP, SUSD6, CARS1P2, SLAMF7, NRIP3, LILRB2, TLR9, IL12RB2, ADAM28, RSPO1, CDC50A, VCPIP1,
SLC39A11, RIPK3, ST8SIA5, AKR1B1, TNS3, KCNQ4, AMIGO3, TMEM106A, HSFX1, OAS3, MNDA, AJAP1, MYBPH, PLPPR3, NUDT16L2P, PAQR8, PLXDC2, POM121B, IFI6, FOLR2, MEIOB, FOXL2, MOB3A, MAP10, TG,
RAB9B, ZNF141, ATP8B3, CIMAP1C, GSAP, ZYX, KMO, IL17RA, EBF3, CARD8, SIGLEC18P, PI15, MMP1, RPS6KA2, PCDH11X, FCAR, CDC27P1, KRTAP4-16, CD300C, SIRPB1, CFP, PACC1, SNX32, SPATA31F1, LDHAP2,
COL24A1, STK25P1, IGFBP7, PIK3CG, RPSAP38, SLC15A3, BCL2, ABCB4, CORO7, CTSO, CXCL8, HIPK3, MCOLN3, BMP8B, RAC2, TNFRSF1B, MS4A7, TLR7, ACVRL1, CD14, TUSC1, SLC26A7, TDRD6, ERO1B, ANKRD66,
H3-7, STX11, ART2P, SIGLEC7, CMTM6, BATF, IL3RA, CCL21, LRRC74A, MYO1G, GPR84, RPS15AP10, DUSP6, ANOS2P, GRIN2D, NCSTN, SLC67A1-AS, GSC2, ENPP7P12, CMYA5, ANKRD44, XAGE1B, ENTR1P2, ZNF847P, SUCNR1,
SH2D3C, WFDC12, JCAD, GRIA3, RPS20P31, ARHGEF2, TEP1, NID1, TREML2, APOC1, GPR88, ELOCP21, OXER1, PARM1, SLA, HCK, CLDN23, PRSS12, HSD3B1, GOLM2P1, INHCAP, NPY, DAP3P1, SIRPA, PEX5L,
ATP13A3, QSOX1, NCAM2, PIGFP1, UCP3, INPP4B, C3AR1, PDLIM4, MEI1, CD53, PDPN, OXCT2, SLAMF9, LY75, CAMP, NRAP, STXBP2, OR2A42, TRPV2, LIN7A, GGTLC4P, AMPD3, PIGB, CD81, EDEM1,
LANCL3, SPAG6, IFFO1, SLC66A3, RFPL1, TPST2, ADAMTS2, RFX2, TGFBR1, KCNIP1, BAK1P2, TMEM170B, PAK2, KCND2, ARHGAP20, TDRD10, HCLS1, EVI2A, SH3GLB1, SIGLEC11, IRF7, PNPLA3, PCDHGB4, RPL7P50, CD5L,
SLC10A4, RAB39A, SERPINB10, DIRAS1, BIN2P1, DUSP5P1, CXCR3, ARL8B, FRY, PCDHB4, CCDC149, RUFY4, MYL9, HSPA8P4, KNOP1P4, RPL7P3, ABCD1P2, WAS, TRIM54, LTA, PNOC, CRYBB1, HECA, SLC6A21P, ACSBG2,
UBE2CP2, SYT3, TNFRSF14, ARHGAP45, GPRIN3, MBP, FCGR1A, CCDC188, NAPSB, SLC17A9, CCIN, HACD4, LAPTM5, NLRC5, PCDH20, CD70, UBE2J1, IL1B, THAP12P5, NOD2, RNLS, ANKDD1A, ZBTB12BP, FBXO32, CCL3L3,
IGF2R, SLITRK4, RPA4, MS4A6E, CHRM3, TRBV7-3, BIN2, TNFSF18, RXFP2, EEF1DP4, MMP19, TICAM2, DUX4L9, NKX6-1, MPEG1, CD38, ZNF697, FAM131B, LRRC37A15P, HRNR, SLC46A3, TLR6, PRELID2P1, SLC7A7, PSTPIP1,
PIK3CD, LGI2, PLA2G4A, ZNF730, HERC2P10, NPTX1, BTNL2, PGA4, DHX58, ASB2, ISLR, STBD1, PKD2L1, SIGLEC1, MMP12, TLDC2, OR8R1P, POU5F1P6, CCL4L2, EPHB1, ADAMDEC1, TRIM36, SATB1, ACTG1, PCDHB2,
CSPG4, KCTD9P3, DDIT4L, TRIM75, OR52B3P, P2RY8, NDST3, SCGB3A1, OR3D1P, HMGN2P8, GSN, RAB33A, QKI, AVPR2, GAPDHP32, H2AB1, LMBRD1, CRLF2, SRD5A3, IL2RB, PLXNC1, ZNF469, MCOLN2, PDCD1LG2, CDO1,
PTGER1, NAP1L3, DENND1C, CLEC1B, CAP1P2, NLRX1, GALR2, IL12RB1, TLN1, MEF2D, OR52K3P, SIGLEC6, GJA3, CD1A, XAF1, RNASEL, CRHR2, FCGRT, RPL38P3, PCYOX1L, KRT79, GAPDHP23, CPNE5, MATK, FYB1,
OR5B2, TPSD1, MT1F, OR2W3, EPDR1, HMGN1P11, LGALS12, MGAM2, MEOX2, ABCA1, RFLNB, HOXA11, KCNK13, ERFE, CMKLR1, GCSHP3, RPSAP71, LRRC4B, POU2F2, PHLPP1, FXYD6P2, ITGA4, EFCAB9, ACP5, RPL34P21,
CIB3, GYPC, WDR26, DGAT2, SGIP1, RSAD2, IGFBPL1, ASAH1, UXS1, ILDR2, HTR4, ASB12, RASSF5, MT1G, LRRC3B, COMT, ZNF366, FAR2, RRN3P2, FMNL1, GLCCI1, AGO4, VLDLR, RUNX2, FBLL1,
EOMES, SLC11A1, SERPINB12, DTX3L, PTGES3L-AARSD1, PRSS57, RPS20P4, LPAR1, DNAJA4, MBL1P, PGBD5, TSGA10IP, TGM5, KDM2B, XKRX, GNLY, DENND3, ABCC6, GRAMD4, GPC3, GPR150, PLIN2, ST3GAL5, LAT2, CDYL2,
ZBTB34, KCNQ1, SIM1, SLC10A6, DACH1, STUM, ADRA2B, GOLGA8K, FMO4, IL31RA, NIM1K, CCL3, P2RX7, VAT1L, SPRY2, DUSP7, DNAH1, KLF11, CSF2RA, PLPP7, TMED5, KHDRBS2, KBTBD8, PIK3CB, SHC2,
IMPDH1P10, SLC9C2, SPTBN5, CDCA4P1, P2RY2, RAP1GDS1, KLHL38, OSM, RIMBP3B, SPATA31F3, GPSM3, ST3GAL3, MYB, NECAB2, PCDHB17P, NWD2, ELF1, EDEM3, FRG2KP, GOLGA8Q, USP9YP21, IBSP, LYG2, SPPL2A, TRAF1,
ABCB11, ENTREP1, PRR5L, RLIMP2, SLC36A1, HMGN2P6, TLR4, CLIC6, ZNF385D, PLAU, RPL5P18, CORO1A, ZMPSTE24, B3GNT7, CCL28, PRSS51, GBP3, TMIE, PCDHAC2, BTF3P7, EMP3, TLR2, B2M, GNA14, VSIG4,
SHOX2, PLCB2, SH2B2, VN1R80P, NXF3, ALOX5AP, MYCL, ELANE, CST3, MORC1, BST1, ITGB7, PTGER4P2, RPS4Y2, CNN2P9, NMUR1, ETHE1, THNSL2, COL9A2, RGS18, SLFN13, PLEKHA8P1, DNM1P31, SLC9A7P1, ARMCX4,
MSN, HLA-DRB1, CHSY1, NHSL2, FRMD4A, KCP, DDX60, ICOSLG, DOCK10, KIR3DL2, OR7E46P, ATE1OSP, SDS, SPARCL1, B3GALNT1, DAZL, B3GNT2, CCDC88B, DUSP10, CELA1, HSBP1P2, CCR2, RGS7BP, TPSAB1, GPX1,
DKK2, TRGC2, RAPGEF1, TTC3P1, SLAIN1, PPFIA2, PPM1L, CCL4, TMEM121B, HYDIN2, FCGR2A, TMPRSS11GP, PNPLA7, CTNNA2, GATM, HSPA8P14, KRTAP5-8, SIGLEC12, PCDH8, TMEM215, USP51, APOBEC3G, GPX4, TIFAB, TREM2,
KLHL6, ARHGAP15, TGFBI, ZNF691, SHISA7, USP4, SEMA4A, NAGA, ROBO4, TBXAS1, EXOC5P1, SEMA7A, PTPN7, SLC12A6, PPP1R27, DENND1B, PTPRB, MTCO2P16, HNRNPA1P27, OR7E22P, TACC1, FAM151A, FAM231D, MROH7, CNKSR2,
ACOT1, UBE2W, ATP6V1G1P2, PLPBP, NKX2-4, RPS21P4, NOTCH1, OR2T32P, TMEM219, MAP3K7CL, ATP2B3, HAAO, KIR2DL4, ZNF671, PKIB, LILRA4, DLX4, HPSE, PIGY, NRN1, TBC1D3F, CTSC, SIGLEC29P, TCF12, TSPAN2,
JAK2, PPIE, GRB2, LRRC77P, TRPM8, MAGEB2, MAFB, ALDOB, SIRPB2, CD180, LONRF3, INKA1, ADCY8, MCL1, CLEC11A, PCDHB8, TREX1, LDLRAD4, OR2A1, CTPS1, PHACTR3, HDAC4, CPQ, CXCR2P1, ACRBP,
PENK, GBP5, C1QC, ST20, ZNF438, DNM1P34, DGKG, AFF2, TPCN1, RBM3, TRGC1, CLEC10A, EXO5, ANO5, RNF212, GAS6, HSD17B11, ZMAT1, PALD1, F8A3, MAN2B2, ARNT, CNTN4, PABPC4, NKX3-2,
TPP1, ATP10A, MRC2, CHIT1, PYCARD, TNFSF14, WDFY4, THBS2, GRM8, RIMS3, PECAM1, TM6SF1, NFAM1, ADAP2, HTATSF1P2, NUMB, SPNS3, TRIM58, MS4A6A, CD79B, TPTE2, CTSL, GOLGA2P3Y, PSMB10, NUDT19P3,
PTK2B, UBE2E2, SPATA31F2P, CCL23, CLIC5, SLC25A24P1, LPCAT2BP, PARVG, OAS1, LILRA2, STAT6, RSPO2, CES1, PARP10, FHIP1B, ACOD1, ATG7, HSD11B1, ELMO1, SRGAP2, MAF, FLRT1, MS4A3, SDC2, CDK6,
FCRLA, GGACT, BIK, TFAP2E, PRTN3, NEFHP1, ARMCX1, GOLGA8J, PCDHB5, CDK19, KBTBD11, DEF6, CALN1, PLAC9, TRPC2, CD52, RRAGD, OAS2, RNF146, RBMS1P1, APH1B, ATP5PBP5, MTCO1P23, GAB3, PRR16,
ITGB2, GSG1L, ASTL, ZNF516, UCP2, RAP1A, SYN2, PRELID1P4, CCL20, CLCN4, PRSS36, GALR3, FOXD4L6, GLT1D1, BTK, TRPV5, MRC1, ARHGAP25, ATP6V1B2, ARHGAP31, FXYD6, KRCC1, GGTA1P, RASA4DP, TRGV6,
MICAL1, GUCY2F, GCNT1, SP9, UBA7, HMGA1P5, GPBAR1, EHD4, ARHGDIB, HCRTR2, DCLK3, SLCO2B1, PAX5, CAPZB, RNF11, GAL, YBX1P4, IKBKE, RPS15AP36, IFNGR2, MTATP6P16, RAB27A, RCSD1, SLFN12, ALX4,
CHST11, HLA-DMA, PGAM1P7, ATP6AP2, COL6A2, TBX20, GDPD2, ATP5MC1P3, GRIP1, POM121L2, MCEMP1, ZNF726, SELPLG, EFHD2, DISP1, SATB2, EMB, SLC22A16, OVCH1, HOXA10, ACCS, MYO1F, TPBGL, SERPINB8, ATP6V0B,
MAP4K1, UNC79, PGBD3, KRT33A, MLNR, MRPS15P1, MMP9, NXF5, NUTF2P6, SNURF, ADCY4, CCL8, OSBPL5, CCNA1, NIPAL2, PTPRJ, RFTN1, ST14, PPM1E, GEM, RHOBTB2, TEX28, NTSR1, ERMAP, CXCR2,
CDH22, FRMD4B, GABRB2, SLC20A2, AHRR, BST2, SLC1A4, ARRDC5, CLEC3B, NRGN, PKMP3, CCR3, LRRK2, KCNN2, PKD1L1, TPRG1, TMEM176A, FLT3, SH3BGRL, CD1E, KRT17P1, LDHAL6B, HOXA9, SLC45A4, WIPF1,
CCRL2, GAS7, FGD2, OSTM1, LYL1, TMSB4Y, ANKRD45, CNTNAP3P5, CHST13, RASGRF1, IRX3, BMP2K, GRXCR2, AK3P2, TIMD4, SLC31A2, GLUD2, FBN2, GPR27, RPL23AP31, EGR2, ARHGEF6, CLEC19A, CYP7B1, SLC17A5,
TRPC5OS, THEMIS2, HK3, GP9, ACTB, TSPAN32, TBX21, DPP7, CXCL13, HPCAL4, ME3, DUX4L37, ADAMTS17, KCNH4, RELB, CETP, DPF3, GAREM2, CYP2S1, CAMK1, UNCX, SMC1B, STING1, WDR37, LOXHD1,
FABP5, KLF13, IL27, PSMD8P1, IFNAR2, GIMAP2, SLC17A7, ZNF444P1, RASA3, ARPC5, HAVCR2, MAGOH2P, EVI2B, ARRB1, SHMT1P1, ABCC13, SEC24D, RTP2, PCDHB3, KIF21B, SERPINI2, DAGLA, ZIC2, E2F3P1, THBD,
TOR4A, CA7, INA, FNDC3CP, CEBPE, C7orf57, PCED1B, UBE2Q2P10, MEGF10, CD163, CD37, SIGLEC17P, PTCHD3P2, PCDHGC5, FABP9, CXCR4, RAB4B-EGLN2, CGAS, KRT17P2, YBX1, TRGV4, LZTS1, FOXD4L4, NFATC1, VAV1,
PBX3, SREK1IP1, POMC, CD5, SPATA31E1, IL4I1, CLSTN2, PLA2G7, GOLGA8N, HSFY3P, DPYS, GPNMB, AZU1, SNX20, TPSB2, GABRR2, ZC3H12C, DSPP, CYP19A1, TYMP, OR2A9P, TAGAP, RGPD2, ARMCX7P, XYLT1,
OR5K2, RGS13, EIF3EP1, CUX2, DIAPH2, LOXL3, ALDH3B1, PCDHGC3, CPNE9, KIF17, PCDHGA11, MTMR11, PSEN2, CD84, KRT8P26, ESAM, NLRP3, COPZ2, BMS1P21, CRABP1, VN1R84P, ADGRE2, SYN3, SLCO4C1, MICAL2,
NFKBIE, SLC8A1, PROK2, STAC3, BEST1, ABHD17AP5, PKD1L3, P4HB, FCGR1CP, GLULP5, VASP, ADCY1, PSMB8, ITGAM, MILR1, FGR, BNIP3P20, TCEAL2, CYP2T3P, SYNCRIP, PTGER4, PIK3R6, SFTPD, PIK3R5, LINGO3,
ANKRD13D, ADGRE1, SCAMP5, CD72, CXCR1, GPR132, MAP1LC3A, TMEM184C, ELAVL2, NIBAN1, PIK3AP1, SYNE3, ATP6V0D2, LRMDA, MYOZ2, ERMP1, FAM78A, CLEC5A, TAP1, CSF3R, SHISA4, UTS2, ARSA, NANOGNBP2, RNF212B,
CD300A, SIGLEC9, FAM151B, ETV6, HEXB, ASNSP3, MROH7-TTC4, LCNL1, DLX3, KLHDC1, MS4A4A, RAB14, NAP1L5, ZBTB47, SNAI1, ARHGAP30, MMP8, ARHGAP9, SIX2, IFITM10, MYO15B, PSD4, LRRC63, LIMS1, XKR6,
FGF6, LILRA1, KCTD12, TEC, AGGF1P3, OOSP1, CNPY3, CPT2, PTPRN2, DMRT3, ZNF878, BMP2, RUNX3, CTSZ, TLE4, HERC6, ZFP2, GNAQ, VTI1BP2, TM4SF19, SRGAP2B, AGAP2, ARF6, FCGR1BP, SETDB2,
TRPC6P1, OR7E7P, ZFP36, SLC22A4, DOK3, CDK20, ARHGEF33, CCL24, ENPP4, CYBB, ZNF521, NKG7, ACSM4, NCF1C, BNIP3P26, ARPC4, MRPS31P2, COL23A1, RECK, IRS2, SCAF11, MED8, RPSAP73, CLCA4, PRKAG3,
SPNS2, SIGLEC15, KCNE3, OR7E115P, CXCL6, LPAR2, SMCO4, EAF2, GFI1, NPC2, RGS16, GOLGA7B, HBEGF, DENND2D, RAB3IL1, ZNF839P1, CD1D, EPSTI1, AKIRIN2, EMILIN2, AKR1C7P, CD68, ERP44, DMRT2, PXK,
H2AB3, TMCO2, MEI4, ZNF93, KLHL2, FCMR, DNAH10, CKM, NLGN4Y, LRG1, XAGE1A, VN1R67P, RPS4XP16, SYNPO2, FOXE1, KCNK10, IRF5, GPA33, ITGB1BP1, OCSTAMP, RPL35P6, DPRXP6, GIMAP8, CYRIA, CORO2B,
ARSD, NEUROG3, PDIA3P1, SLAMF8, LIPN, IMPDH1P6, ZNF536, CASS4, SETP9, RAB3C, PGR, ITGAL, FPGT-TNNI3K, DPEP1, LRFN5, GABRA4, RASAL3, FAM177A1P1, LY96, ADAP1, SLC37A2, RHOU, ITGA5, RTN1, GUCY1A2,
SESN3, TATDN2P3, PPP1R16B, CHODL, HVCN1, IPCEF1, FCGR2B, SNX11, TKTL1, ZNF879, GRAP, TMEM158, RAD23BP3, ADCY7, IL1RN, HSFY2, SORCS1, PRELID3BP8, MSC, REXO1L6P, SLC2A9, OLIG2, CYP27A1, NINJ2, TPM3,
DCAF12L1, TXLNGY, DRD5P2, BPI, AIFM3, RPL39P18, C9, FBP1, LRRC34, MRTFA, ZNF736, MAP3K1, CCL3L1, PRICKLE1, TNNI3K, SERPINB2, MYBPC3, SLC67A1, TRGV5P, HCST, CD300LF, ASIC5, MSRB1, ADRB1, PSMB9,
KASH5, CARD6, STK10, SRD5A2, HLA-B, DAZAP2, TMX2-CTNND1, TMEM176B, CTSB, PDLIM1P4, TSNAX-DISC1, MAN1C1, APOC2, APBA1, PIWIL4, RPL23AP49, SAMD9, GRAMD1B, WT1, HNRNPA1P24, CENPUP2, H6PD, DOK2, NPTX2, RPSAP18,
CD82, MT3, NPAS4, LAT, DZANK1, ADAMTS8, GPC5, ALCAM, ZNF177, TXLNB, BBOX1, MVB12B, FGD3, HNF4G, MEFV, PCDHB6, SMAD7, LPO, WNT6, PTPRE, FIG4, ADORA2BP1, NAT1, VASH1, ZEB2,
FTH1P19, ZFP28, BACE1, LPAR6, SRGAP2D, RESF1, LRGUK, DUXAP5, RASGRP4, LYZ, DGKZ, CCR5, CPNE8, CD36, LPL, SMIM2, ZMYND12, ZFP36L2, CAPZA1, AGT, RNF166, PNP, GPR85, CCT8P1, IGSF6,
EN2, TRBVB, RPS27P15, FAM216B, LYST, CSPG4P13, DPRXP2, PCDHB10, OSCAR, LRCOL1, S100A12, RPSAP50, NCR3, LTC4S, DLEU7, BAALC, CLCNKA, TENT5A, RGS1, SEL1L2, TMSB4X, KCNC3, ITPKB, PGA5, AAK1,
OGFOD1P1, TMEM71, OTOGL, MYO7B, CEACAM4, FOXJ3, CIDEB, SRGN, MDGA2, LMO2, HENMT1, INSR, PRKCD, DHX15, RPL21P110, COL8A2, GLIPR1, DGAT2L7P, CYTH4, GRIN3B, ADGRA2, RIT1, LAIR2, CYSLTR1, LOC102723475,
DOCK2, EIF1AY, RPSAP41, RAB7B, SLC9A9, BNIP3P16, OSTCP1, AMD1P1, SHANK1, SEC16B, TBXA2R, DISC1, RPS3AP33, CBL, ECEL1, NEUROG1, FDXACB1, OTULINL, HLA-DRB5, OMG, LYN, FOXD4, ASCL2, IL24, CASP5,
DNM1P46, VIT, ZC3H12D, CCDC85A, TGM4, C1QA, SFT2D1, NCK2, PRDM8, PAPPA2, ITM2C, VWF, RNASEH1P1, PRR32, TMEM255A, PLEK, SLAMF6, SOWAHD, CD4, ITGA7, SFXN3, NBPF6, FAM209A, SUMO1P1, PDCD6IPP2,
SP110, GOLGA8R, GLYAT, CD300LB, CYCSP52, SKIDA1, IDS, CD6, KCNJ1, HLX, HOXA1, MRPL35P2, GFRA2, SLC22A31, FAM209B, PPIH, CD1C, ZNF658, CELF2, PLD3, ALX1, A2M, RNASE3, RCBTB2, ADPRH,
CCL7, NSMAF, DHRS9, SDK1, TPK1, QTRT1P1, CTBS, DNM1, LILRB4, STATH, TUBA8, CALHM2, RASSF4, CUBNP2, CNR1, ANKRD30BP3, KIRREL2, TRIM14, TTC29, BIN3, BANK1, ZFP92, AGGF1P1, MSR1, HMGN2P19,
TWIST1, ALKAL1, ZNF470, GNS, FCGR2C, GSPT2, CSN1S1, DUX4, ARL11, DLL1, GHRL, SLITRK2, PGA3, DUSP29, CLEC4G, APOL6, SKAP2, HOMER3, SLCO3A1, ZNF280A, CMPK2, ALOX5, NLRP12, RCAN1, SLC12A8,
SPP1, TRIM46, NCF1, PRRG4, HMGN2P31, SGK3, SLC39A2, MYD88, RGS22, DCAF12L2, SCGB1A1, C5AR1, FTCDNL1, PPP1R3A, CDKN2C, MFNG, NKX2-2, RNASET2, TFEB, LY75-CD302, ABHD17C, RNF122, MEF2C, BEND4, ADGRE5,
EIF3LP3, FABP4, TMEM87B, SGCG, ASGR2, HLA-DRB9, INSL5, CCDC144NL, PCDHB9, QPCT, CPEB2, NCAM1, C5AR2, SIT1, FOXD4L5, ACP3, KL, PCDHGC4, ACADL, VN1R96P, PPCS, PTPRC, PINLYP, GDPD5, DENND4B,
ZEB2P1, SAMD9L, DUSP18, CA2, PURB, ZNF385A, CDC42EP3, CD93, RAD9B, ACE, RPL12P23, TSPOAP1, MTND6P4, OR56B4, SNRPN, RXFP1, FOXF1, PDLIM2, TMPPE, PADI2, RGPD1, NCKAP1L, TRDN, ECM1, ZFP69B,
PIGR, AKAP8P1, IL10RA, CKLF, STAP1, F8, SLC22A15, RASA4B, NUDT18, ANKRD6, KRT18P34, PLEKHO2, APAF1, SLC2A1, RTL3, AGGF1P2, GMFG, RHBDF2, PNMA5, SGK1, BCL2A1, XIRP1, SSPN, RELT, ATP2B2,
OGFRL1, RHOXF1P3, CTSW, MPO, EBF1, GPR18, CD101, GOLGA8DP, BRI3, PLA2G15, ANPEP, HORMAD2, NREP, FGL2, PPBP, GPC4, IRF8, SORCS2, ARMC2, KCNF1, FCGR3A, ERP27, RNASE2, MAPKAPK3, PGAP4,
CX3CR1, RPL7P38, PDE7A, NEXMIF, RPSAP44, GSTM1, DOP1B, MS4A14, RPS4Y1, HSD3BP5, LRRC8C, CHFR, SIRPG, CSF1R, PLA2G4C, GPR55, TRAF3IP3, YAP1P1, MEIS3P2, SHISA3, FERMT3, SLC25A18, ATOSB, CAPG, VN1R83P,
CA3, ATP8B4, THBS4, NCF2, MEPE, PGAM2, CITED4, SIGLEC22P, HSD17B12, FAM81A, OR9Q1, GIMAP1, SCAMP2, HIVEP3, TREML3P, SCUBE1, KCNA2, KRT17P3, STARD8, TDO2, C1orf50, SUN2, LAMP2, CD200R1L, BTBD8,
KCNQ3, WASH4P, DCSTAMP, LRRC25, RPL35P2, EDNRB, RPL12P7, LPAR5, TTC7A, TXK, ITGA9, LY86, TREM1, TSPYL5, OLIG1, AKNA, CD40, TMTC1, SMIM19, ITGAX, SLC1A3, TRGV8, TRBV8-2, CDC42SE1, PTPN22,
FCF1P6, DEFB1, ZNF723, CLEC12A, CACNA2D4, SERPINF1, GPR25, RPS3AP24, NEFH, CTSG, WASF4P, CCL22, MTCO1P4, ABRACL, HGF, NCF4, PTX3, GTSF1, CST7, TMEM154, PRKY, TMEM59, IGLVIVOR22-2, TMEM255B, CD209,
DOCK8, IRX5, P2RX1, CLCA3P, PATL2, APOBR, FAM20C, RASA1, CYRIB, FOXD2, PRKCB, INPP5D, NMI, MTSS1, TRANK1, SEPHS1P6, TBX18, FZD1, KCNN4, UTF1, PPFIBP1, COL22A1, CNIH4, PLEKHO1, DUXAP2,
TRGV3, GIMAP4, MCTP1, STRA8, LILRB1, UBXN2B, ABCD2, IFI16, HLA-DRB3, PDE6H, ANKRD35, PTP4A3, IFIH1, SPRY3, CARNS1, OR2B11, ERICH4, GAPT, RHOG, SH3TC1, PTGER2, PDE1B, BEND3P2, S100A4, RPS6KA1,
CSTA, PAG1, OR1F2P, ANXA4, FCRL6, DNAI3, PTCHD3P1, GPR137B, F13A1, LHFPL1, CARD16, MEIKIN, PDE7B, ATF5, EPHX4, LRRC18, MDFIC, KLF4, CEBPA, FOXD1, ADAM17, ARX, CD86, GIPC3, ACTR2,
SLC15A2, ASPHD1, TREML1, SEMG1, SH3BGRL3, ST3GAL6, ZCWPW2, ARHGAP4, NMD3P1, RNF180, NBPF4, SPN, ZNF763, TGM3, AKAP7, GRM1, SYK, HSD3B2, FAM91A3P, GOLGA8VP, PGM2, CALHM3, TCHH, TMEM200A, RNF135,
DPY19L2P1, CEACAM21, CCDC27, PTPRO, SNAP91, PLAC8, NMNAT3, RNASE6, GOLGA2P1, SAMHD1, PRAM1, FUT4, SRSF9P1, TIMP3, CHSY3, ZNF223, IL6R, BARX1, PLCL2, THSD7A, ABI3, ELOVL1, SNRPGP14, P2RX4, KCTD8,
SHROOM4, HOXA13, ANO3, M1AP, ZNF98, USP2, PRADC1P1, SIGLEC5, ZFP69, OTX1, ADGRG5, ST8SIA4, GALC, ELAVL4, ST6GALNAC4, KCNA3, DNM3, AVPR1B, ANTXR2, OLFML3, SLC7A10, CD244, EGR4, FES, ANOS1,
MPL, TRHDE, FER1L6, BMP8A, APOC4-APOC2, CMTM7, EIF4A2P1, PPP1R2P4, SCMH1, TUBBP10, PPARG, TRIM13, MYOZ1, SPI1, SUSD3, MRAS, MMP17, PPP1R3G, TIPE2, CCDC182, PPARD, CXADRP2, N4BP2L1, TNN, AIF1,
CAP1, LRRC4, IRGC, NT5C1A, DNM1P47, RENBP, CEACAM6, LAIR1, STK17B, LACC1, SH3KBP1, FOXP2, TMED11P, LST1, CD33, F8A1, ERMN, LBX2, GIMAP5, KNOP1P1, SQOR, PARP8, IRAK3, PRDM1, LPXN,
OR2C1, NFYC, P2RY6, ACTG1P16, SOX1, DMRTA2, UGT3A2, FCF1P8, SMIM23, TM4SF19-DYNLT2B, DOCK11, CASP1, GSDMD, RNF175, ETS1, PCDHGA12, LILRP1, RAB32, FUT7, HSPB7, SASH3, LCP1, GOLGA8IP, OTOA, SH3BP1,
ZNF439, PNCK, TBX4, ERLIN2, SLC24A3, GLUD1P3, KCNQ5, DPRXP4, DCLRE1CP1, FTL, AOAH, PCDHGB7, BNIP3P17, KLHL30, HTR1B, HSD3BP4, IFI30, S100A9, HLA-DRB8, ZNF492, RASGRP2, ADGRE3, FTLP17, TUBB7P, CFD,
OSTF1, GOLGA8O, ZNF804A, USP41P, SDCBP, STK38L, CATSPERT, MBNL1, FBXO39, LILRP2, SZT2, CSF2RB, TMEM86A, RASSF2, VIPR1, NCF1B, GLDN, BANF1P2, SLAMF1, TCF23, TRIM21, HSD3BP1, FAM163A, PTCRA, POPDC2,
MTF1, RAD23BP1, TLR1, CHI3L1, OR7E117P, ABCA10, GOLGA8M, IGSF22, CARD9, CNRIP1, RGS19, HAL, PCDH12, SUMO2P19, TRPA1, RAX, HOOK3, DPYD, IRAG2, EEF1DP2, GBGT1, TRGV7, FCAMR, PLEKHA3P1, ZNF849P,
ZAR1, ENG, NRROS, SIX3, ARHGAP26, TOX2, LHX2, LPCAT2, ARSLP1, VAV3, TBX19, VSIR, HIGD1C, RPS15AP32, PNPLA1, SH3BP2, FEV, PLB1, SERPINE3, OR2A20P, MMP14, ENPP7P2, ROS1, CLUHP10, KCNMB1,
TMIGD3, USH1C, DYNLT5, MR1, PPT1, B3GNT8, FPR2, SEC13P1, FTOP1, KRT17P6, ZNG1A, NUDT7, RGS8, IKZF1, HDAC9, RFPL3S, CDH23, HTR7, GMIP, PPIEL, ACOT4, CD164, MSRA, VSIG2, FFAR1,
DNAJC5B, PCLO, DCHS1, SIGLEC14, FOXD4L3, TMEM51, PAK5, FCF1P7, DFFBP1, CLEC12B, MGAT4A, ADGRE4P, RASA4, ZNF658B, RAB44, UHRF2, MAFG, P3H1, MTDH, TMEM150B

Gene list: THP1
